Thyroid Cancer
Homo sapiens, Enrichr library GeDiPNet 2023

Set type: genes associated with a disease
Resource: http://gedipnet.bicnirrh.res.in/

Genes (74):
- PAX8 (paired box 8)
- MIR409 (microRNA 409)
- MIR655 (microRNA 655)
- BRAF (B-Raf proto-oncogene, serine/threonine kinase)
- MIR412 (microRNA 412)
- MIR431 (microRNA 431)
- PTEN (phosphatase and tensin homolog)
- MIR432 (microRNA 432)
- CGA (glycoprotein hormones, alpha polypeptide)
- WARS1 (tryptophanyl-tRNA synthetase 1)
- MIR1197 (microRNA 1197)
- KRAS (KRas proto-oncogene, GTPase)
- MSH2 (mutS homolog 2)
- PPP2R5C (protein phosphatase 2 regulatory subunit B'gamma)
- DIO3 (iodothyronine deiodinase 3)
- MIR656 (microRNA 656)
- CCDC6 (coiled-coil domain containing 6)
- DIO3OS (DIO3 opposite strand upstream RNA)
- MIR381 (microRNA 381)
- MIR539 (microRNA 539)
- ZEB1 (zinc finger E-box binding homeobox 1)
- NRAS (NRAS proto-oncogene, GTPase)
- PPARG (peroxisome proliferator activated receptor gamma)
- MIR495 (microRNA 495)
- MSH6 (mutS homolog 6)
- MIR299 (microRNA 299)
- SNAI1 (snail family transcriptional repressor 1)
- WDR20 (WD repeat domain 20)
- MIR758 (microRNA 758)
- MIR300 (microRNA 300)
- MIR369 (microRNA 369)
- MIR134 (microRNA 134)
- MIR410 (microRNA 410)
- MIR154 (microRNA 154)
- MIR411 (microRNA 411)
- MIR485 (microRNA 485)
- MIR376B (microRNA 376b)
- MIR337 (microRNA 337)
- NKX2-1 (NK2 homeobox 1)
- MIR127 (microRNA 127)
- ZEB2 (zinc finger E-box binding homeobox 2)
- MINPP1 (multiple inositol-polyphosphate phosphatase 1)
- MIR377 (microRNA 377)
- MIR376C (microRNA 376c)
- MIR1247 (microRNA 1247)
- MIR1193 (microRNA 1193)
- BEGAIN (brain enriched guanylate kinase associated)
- MIR487B (microRNA 487b)
- PRKAR1A (protein kinase cAMP-dependent type I regulatory subunit alpha)
- MIR323B (microRNA 323b)
- MEN1 (menin 1)
- MIR376A2 (microRNA 376a-2)
- MIR323A (microRNA 323a)
- MIR494 (microRNA 494)
- MIR496 (microRNA 496)
- SNAI2 (snail family transcriptional repressor 2)
- MIR376A1 (microRNA 376a-1)
- MIR487A (microRNA 487a)
- MIR329-1 (microRNA 329-1)
- MIR543 (microRNA 543)
- MIR370 (microRNA 370)
- MIR380 (microRNA 380)
- HRAS (HRas proto-oncogene, GTPase)
- MIR654 (microRNA 654)
- MIR770 (microRNA 770)
- MIR493 (microRNA 493)
- MIR889 (microRNA 889)
- DYNC1H1 (dynein cytoplasmic 1 heavy chain 1)
- MIR379 (microRNA 379)
- MIR382 (microRNA 382)
- MIR136 (microRNA 136)
- MIR433 (microRNA 433)
- RET (ret proto-oncogene)
- SRGAP1 (SLIT-ROBO Rho GTPase activating protein 1)
